Organism: Xenopus laevis
Source: Gene Ontology annotations
Aspect: cellular component
Evidence codes: IEA electronic annotation

Genes annotated directly: part of, IEA (7):
- timm21.S
- timm21.L
- pam16.L (presequence translocase associated motor 16 L homeolog)
- timm50.S
- timm23.L
- timm50.L
- pam16.S (presequence translocase associated motor 16 S homeolog)

GO term: TIM23 mitochondrial import inner membrane translocase complex
The protein transport machinery of the mitochondrial inner membrane that typically transports proteins that possess a matrix-targeting N-terminal presequence. The TIM23 complex contains three essential Tim proteins: Tim17 and Tim23 are thought to build a preprotein translocation channel while Tim44 interacts transiently with the matrix heat-shock protein Hsp70 to form an ATP-driven import motor.
Identifier: GO:0005744
Synonyms: mitochondrial inner membrane pre-sequence translocase complex; mitochondrial inner membrane presequence translocase complex; Tim23 complex
Parent terms: is a inner mitochondrial membrane protein complex
Child terms with annotated genes: PAM complex, Tim23 associated import motor (2)
